mitotic cell cycle, embryonic
Drosophila melanogaster, Gene Ontology annotations

The eukaryotic cell cycle in which a cell is duplicated without changing ploidy, occurring in the embryo.

Identifier: GO:0045448
Parent terms: is a mitotic cell cycle; part of embryo development
Child terms with annotated genes: preblastoderm mitotic cell cycle (3); syncytial blastoderm mitotic cell cycle (17)
Aspect: biological process
Evidence codes: IMP mutant phenotype

Genes annotated directly (7):
- neb (nebbish): involved in, IMP PMID:9398441
- Fmr1 (Fragile X messenger ribonucleoprotein 1): involved in, IMP PMID:16949822
- 14-3-3zeta (14-3-3zeta): involved in, IMP PMID:11682604
- dia (diaphanous): involved in, IMP PMID:10751177
- MCPH1 (Microcephalin): involved in, IMP PMID:17895363
- Dcr-1 (Dicer-1): involved in, IMP PMID:16949822
- CycJ (Cyclin J): involved in, IMP PMID:11071782

Further genes annotated to more specific terms (20):
Sas-4 Ctf4 SAK Asx ph-p Pu luna Pc shi ph-d Sumo CycB CycA Psc Trl larp E(z) Cks30A toc CycB3
